# TBX1 (T-box transcription factor 1)

Organism: Homo sapiens
Source: ChEA3 tissue library, upper GI
Content: genes co-expressed with the factor in samples of this tissue

Co-expressed genes (300):
ZSWIM3, RP11-44F21.4, PCMTD1P2, RP11-365D9.1, RP3-405J10.5, RPS10P28, ATP5PDP4, PRR5L, SLC6A8, STK35, FSTL4, RP11-392P7.1, LYN, PAOX, HSPA9P1, WFDC2, TNK1, SINHCAFP2, FAM186B, SUMO4, RPL35P1, PTGES3, PISD, RBP3, RP11-543B16.1,
NAP1L4P1, ALCAM, RPEL1, FGFBP1, FBXL13, SH3RF2, RP5-1097F14.1, MS4A4E, NASP, RP11-102M11.1, MCM4, KCTD9P4, MAPDA, LGALS3BP, NEUROG1, ALOX5, RP11-61F5.1, RAX2, OR8B9P, OR5AR1, CCDC63, AC008850.3, RP11-388E23.4, TM9SF3, RP11-72M10.5,
CELSR1, CFAP119, THAP12P5, PEX3, NHLH1, RP11-307L3.2, AC004556.1, RP11-472B18.1, TRPC7, AC022182.2, HOXC6, GTF2IRD1P1, FBXO47, GREB1L, RP11-59D5__B.3, POU5F1P6, RP11-550C4.4, KRT18P50, SYNGR2, UTP20, SDHA, ABRACL, NKAPD1, GRIN2D, RAB11FIP1,
SIDT1, RP11-377D9.1, DCSTAMP, UBE2V2P2, HOXD9, HSPA9, INPP5J, ARF3, CHN2, IARS2, F3, ACTR3C, SNRPB, RPL7AP11, KRT8P10, DHX16, GAPVD1, RP11-603B24.2, NGEF, RANGAP1, SP6, RP11-219I21.1, LHX8, AC073135.8, CICP6,
FOXD2, RPL32P3, FLOT2, LMX1B, NUP210, CYP26C1, TP73, CRACR2B, REEP4, AKAP1, FUT3, SIGLEC5, ERCC6L, GCLM, ADGRG1, AGPAT2, EFNA2, PSMC3IP, BCL9L, TFF3, SLC25A5, HMX1, NSUN2, FIBCD1, BST2,
SURF6, RP1-159M24.1, LMNA, NOP2, NHERF1, VAX2, HOXD11, SCGB1A1, PCSK9, TSSK6, SSTR5, NEK2P4, SRP9P1, CD58, HOXD13, EIF3B, XRCC6P2, SLC9A3P2, TLX1, SLC13A3, ERLIN2, TPTE, ACTR2, DUS2, GOT2,
RNF212B, HSP90B2P, SUPT16H, MCM7, SSU72L2, CCT5, CCT6A, TEX19, DAMA-236L13.20, TFDP1, SSU72L5, IQCJ-SCHIP1, RP11-989E6.13, ELF5, LHX3, AL021546.6, UBQLN4P1, LARGE2, NEMP1, RP11-262H14.5, AC013268.3, RP11-546M4.1, RP11-80H5.5, PCNPP1, KPNA2,
SART3, TGDS, KRT9, YBX1, MYBL2, VAV2, PIGO, YBX1P2, RABL6, GJA3, ULBP3, ALX4, KRT42P, ZNF141, KRT74, CDC25B, HOXD12, C1QL4, ZFP41, SENP3-EIF4A1, FSCN1, KLK14, HNRNPA3P12, POTEF, EIF5A,
RP5-961K14.1, ABHD17AP4, PRB3, GPC1, LMNB1, HSPD1, COL17A1, FASN, SLC25A5P5, ACTL8, MARS1, STRBP, GNB2, RP11-146E13.5, TNFSF11, RP11-244F12.1, PAX7, DCTN5, KRT8P14, CYBA, TIGD3, UGT1A3, WNT10A, FOXC2, RP11-766H1.1,
THAP4, YWHAZP2, FAM201B, CCT5P2, LMF2, GPR180, HMGA1, UTP4, FOXM1, EGFR, UAP1L1, NUCLEOLINP1, LAMP1, CLDN4, HSPE1P3, RP11-678L1.1, DUSP5P1, GAPDHP58, CDC27P3, PDLIM1, RANP1, PLK1, SCD, MTX1LP, AJUBA,
GEMIN8P4, RPN2, CCT3, KLK4, NUCLEOLIN, CCDC86, CHAF1A, WNT3A, CCT7, HOXC13, ANXA2P1, RP11-216L13.21, MTHFD1, HNRNPA3P10, PSPH, SAPCD2, HTR6, ALDOA, RP11-5P18.10, NACC1, PKM, NECAB2, CHCHD2P8, HDGF, PSPHP1,
LRRC20, TOMM34, HNRNPA3P1, ATAD3A, WNT7B, ANKZF1, EIF4A1P7, RNASET2, CCDC87, ZBTB5, RP11-540B6.2, CEP70, TSSK5P, HNRNPA1P8, AQR, XRCC6P5, ALG1L6P, LDHA, PHF7, RP11-500M8.7, FAM53A, PPIAP9, CRYBB2, HMGA1P8, HOXC10
